Disease: poor metabolism of thiopurines 2
Species: Xenopus laevis
Database: Alliance of Genome Resources disease annotations
Description: A poor metabolism of thiopurines that has material basis in variation in the NUDT15 gene on chromosome 13q14.
Identifier: DOID:0060996
Synonyms: NUDT15-RELATED CONDITION; THPM2
Parent terms: is a autosomal dominant disease; is a poor metabolism of thiopurines
Evidence codes: IEA electronic annotation

Associated genes (1):
- nudt15.L (nudix hydrolase 15 L homeolog): implicated via orthology, IEA based on NUDT15 (Hsa)
